Transcription factor: ZNF333 (zinc finger protein 333)
Species: Homo sapiens
Database: ChEA3 tissue library, ovary
Content: genes co-expressed with the factor in samples of this tissue

Co-expressed genes (300):
TBC1D32, FBXO15, RABL2A, LRIG2, CHST5, RP11-506B6.7, TM4SF20, GAB3, FAM227A, MAST1, RPL23AP36, SLC35G4, CTD-2521M24.4, ATXN1, MTND2P12, RPL13P4, RP11-390M11.1, SH2D1B, CCDC40, NPIPA8, SNX18P3, OR52X1P, RP4-575N6.2, NOL12, GLRA3,
DUOX1, FEM1AP4, RP11-416N13.1, AC004893.10, DPH3P2, FOXI3, RPS27AP2, TUBGCP5, TRIM13, RP11-293A21.2, NANOGNBP3, ZNF3, KAT2A, MYCT1, ZNF326, ZNF807P, DOCK11P1, SLC25A16, CTD-3035D6.1, RP5-827C21.1, MTCO3P22, AL023806.1, RPS20P24, MTO1, RPS8P3,
RP11-176H8.1, PABPC1L2B, RPS11P6, DHX9P1, KCNQ5, CTD-2540L5.9, SETP4, GS1-44D20.1, CTD-2014B16.2, SEC14L5, RALGAPA2, ACBD4, CRYGN, PAIP1P1, PDE4DIPP4, RP11-274J7.3, FKBP14, SERINC4, PECR, CHEK1, SPDYE9, RP11-388M20.7, DENND2D, SUZ12P1, KRT18P31,
DOC2A, TMEM256-PLSCR3, EEF1A1P22, CFAP46, ZNF665, CFAP74, RP11-578F21.3, IFT22, FTH1P23, ZNF347, TTC29, RP11-211N8.3, ADAM21P1, P2RX3, DDX31, MAP3K6, DOK2, CYP7B1, PODNL1, HNRNPA1P14, DRAXIN, AC003002.6, POU6F1, FGF23, LCE3D,
GAPDHP46, DEAF1, TMEM213, EEF1A1P15, DPP6, STEEP1, C6orf118, AC002429.5, DLEU1, AC008746.5, TRNT1, LCMT2, ZNF415P1, LAGE3P1, NHLRC3, MTND6P12, RSKR, MUC6, ZNF555, TPST1, CALML4, VWA5B1, PTK6, FANCE, GFRA2,
FDPSP7, JPH2, CIRBP, XRRA1, TTLL5, NPIPA5, KREMEN1, RPS6P25, SUCLG2P2, PIK3C2B, KAT8, MKRN5P, METTL5, NPM1P26, TRIM22, AC110926.4, RPL7P41, ZNF19, TMEM236, KLF17P1, ZNF554, LCE3E, ZSCAN5A, SETD4, CMSS1,
LRRC2, AC079150.2, Z97634.3, SPDYE11, PAEP, PRXL2C, FTH1P20, BCLAF3, RALGAPA1P1, EMG1, HOPX, RP11-356M20.2, DBR1, DNAJC12, NACA4P, MGAT4C, HSP90AB3P, COL8A1, ANKRD13C, MED18, OR2AQ1P, DNAJB5P1, MTMR14, HOGA1, RP11-1264N5.1,
RNF122, ZNF667, RPL5P4, MAFF, PGAM4, NBPF3, MIOX, ATP6V1G2, HAVCR2, MARCKSL1P2, FGF8, AL928654.7, MTND6P24, PTDSS1, SLC14A2, RPS23P8, CTD-2062F14.2, AGGF1P9, RBM47, ZNF558, RP11-328L11.1, RP11-563H6.1, DALRD3, PRRG3, AGO2,
KRT2, C5orf63, ICA1L, PDE4A, CAPN12, GAPDHP40, WDPCP, RP11-715G15.2, RPS6P7, XKR9, RPS3AP17, ZBTB35, KIF19, GPRASP3, TBR1, RP11-390P2.2, CBX7, OR8K2P, CTC-360J11.7, CR848007.5, SNRPGP16, CLIC2, ARHGEF26, CD300A, FAM184B,
SMG9, KRTAP13-6P, GMPSP1, ANKRD20A19P, RP11-480O10.2, CTD-2355J17.2, RP11-113I24.1, HMGN1P26, BDP1, EEF1A1P27, HRNR, SPDYE10, SLC35E3, NKX6-2, MTND6P3, KYNU, DMC1, COX5BP8, RP11-185J20.2, RP11-483G21.3, CTD-2335L22.6, SLC25A45, KRTAP13-5P, RNF8, MARCHF8,
RP11-402P6.13, GIN1, CD163, SPRR2G, MTCO1P52, RP11-647P12.2, NDUFB4P11, HOOK2, MAGI2, RP11-864N7.1, RABGAP1L, RP11-435I3.1, NPM1P40, RP11-78E6.1, RP11-228O6.2, MZF1, CLCC1, RPL10AP2, HCFC2P1, TRAV15, RPS28, RP4-775D17.1, AC003958.6, RP11-309H21.4, TMEM212,
OR5BR1P, RP11-296C13.1, ZNF674, SLC2AXP1, SMIM7, EEPD1, OR4R3P, GS1-124K5.12, LLNLF-187D8.1, AC073465.2, OR5BN1P, RPL10P3, AL353898.1, TRIM71, SHC3, LGMN, OR4A44P, CORO2A, RP11-432M8.6, NPAP1, RP11-1299A16.1, RP11-341A22.1, RP11-134N8.2, AC018880.1, KLLN
